GO term: regulation of eating behavior
Species: Danio rerio
Database: Gene Ontology annotations
Description: Any process that modulates the frequency, rate or extent of eating behavior.
Identifier: GO:1903998
Synonyms: regulation of eating behaviour
Parent terms: is a regulation of feeding behavior
Regulates: regulates eating behavior
Child terms with annotated genes: negative regulation of eating behavior (1)
Aspect: biological process
Evidence codes: IMP mutant phenotype

Genes annotated directly (1):
- nwk (neuropeptide WK): acts upstream of or within, IMP PMID:39353358

Further genes annotated to more specific terms (1):
- spx (spexin hormone)
